PMC3329985 F4
Homo sapiens, Enrichr library PFOCR Pathways 2023

Study: PMC3329985
Set type: genes read from a pathway figure of a published paper
Resource: https://pfocr.wikipathways.org/

Genes (9):
- HTT (huntingtin)
- MECP2 (methyl-CpG binding protein 2)
- MYC (MYC proto-oncogene, bHLH transcription factor)
- RARA (retinoic acid receptor alpha)
- SDHA (succinate dehydrogenase complex flavoprotein subunit A)
- SFN (stratifin)
- SNAP25 (synaptosome associated protein 25)
- TP53 (tumor protein p53)
- VRK1 (VRK serine/threonine kinase 1)
